microRNA set: somatostatin receptor activity (GO:0004994)
Species: Homo sapiens
Database: miEAA, GO Annotations indirect mature

microRNAs (81):
hsa-miR-1262 hsa-miR-6721-5p hsa-miR-3187-3p hsa-miR-3663-5p hsa-miR-661 hsa-miR-4728-5p hsa-miR-4659a-3p hsa-miR-149-3p hsa-miR-6883-5p hsa-miR-3666 hsa-miR-183-5p hsa-miR-6131 hsa-miR-4716-5p hsa-miR-6875-3p hsa-miR-3135b hsa-miR-6733-5p hsa-miR-504-3p hsa-miR-6787-3p hsa-miR-6790-3p hsa-miR-7158-3p hsa-miR-8089 hsa-miR-454-3p hsa-miR-6849-3p hsa-miR-122-5p hsa-miR-4295
hsa-miR-564 hsa-miR-3652 hsa-miR-378a-5p hsa-miR-192-5p hsa-miR-191-3p hsa-miR-4252 hsa-miR-1227-3p hsa-miR-5584-5p hsa-miR-502-3p hsa-miR-4763-3p hsa-miR-4767 hsa-miR-6807-5p hsa-miR-3153 hsa-miR-301b-3p hsa-miR-6776-5p hsa-miR-301a-3p hsa-miR-7843-5p hsa-miR-4632-5p hsa-miR-106a-3p hsa-miR-130b-3p hsa-miR-4436b-3p hsa-miR-4701-3p hsa-miR-4435 hsa-miR-6785-5p hsa-miR-215-5p
hsa-miR-6739-5p hsa-miR-6736-3p hsa-miR-4467 hsa-miR-4430 hsa-miR-6825-5p hsa-miR-1207-5p hsa-miR-6512-3p hsa-miR-130a-3p hsa-miR-5197-5p hsa-miR-4695-3p hsa-miR-4635 hsa-miR-6821-3p hsa-miR-548s hsa-miR-4781-3p hsa-miR-6736-5p hsa-miR-588 hsa-miR-6735-5p hsa-miR-4755-3p hsa-miR-6879-5p hsa-miR-203b-3p hsa-miR-766-3p hsa-miR-501-3p hsa-miR-4285 hsa-miR-3616-3p hsa-miR-4659b-3p
hsa-miR-6794-5p hsa-miR-6778-3p hsa-miR-6742-3p hsa-miR-4680-5p hsa-miR-6720-5p hsa-miR-4716-3p
